# 697-haematopoietic and lymphoid tissue

Organism: Homo sapiens
Source: Enrichr library Achilles fitness
Set type: genes whose shRNA knockdown changes the fitness of a cancer cell line more than in other lines
Resource: http://www.broadinstitute.org/achilles

Fitness increased (65):
- RAB34 (RAB34, member RAS oncogene family)
- ELAVL1 (ELAV like RNA binding protein 1)
- PSMD8 (proteasome 26S subunit, non-ATPase 8)
- TFRC (transferrin receptor)
- OXSM (3-oxoacyl-ACP synthase, mitochondrial)
- PI4KA (phosphatidylinositol 4-kinase alpha)
- HMGN1 (high mobility group nucleosome binding domain 1)
- CFLAR (CASP8 and FADD like apoptosis regulator)
- TUSC3 (tumor suppressor candidate 3)
- HNRNPU (heterogeneous nuclear ribonucleoprotein U)
- GNS (glucosamine (N-acetyl)-6-sulfatase)
- APLP1 (amyloid beta precursor like protein 1)
- PPP6C (protein phosphatase 6 catalytic subunit)
- TONSL (tonsoku like, DNA repair protein)
- HDAC10 (histone deacetylase 10)
- PTPRC (protein tyrosine phosphatase receptor type C)
- ITGB4 (integrin subunit beta 4)
- MAP3K12 (mitogen-activated protein kinase kinase kinase 12)
- IGFBP5 (insulin like growth factor binding protein 5)
- MORC3 (MORC family CW-type zinc finger 3)
- GFPT1 (glutamine--fructose-6-phosphate transaminase 1)
- PPFIA3 (PPFI scaffold protein A3)
- OR2T33 (olfactory receptor family 2 subfamily T member 33)
- CDH5 (cadherin 5)
- GALNS (galactosamine (N-acetyl)-6-sulfatase)
- AHCTF1 (AT-hook containing transcription factor 1)
- KDM1A (lysine demethylase 1A)
- PI4KAP2 (phosphatidylinositol 4-kinase alpha pseudogene 2)
- SLC25A13 (solute carrier family 25 member 13)
- SNRPB2 (small nuclear ribonucleoprotein polypeptide B2)
- TRPM6 (transient receptor potential cation channel subfamily M member 6)
- GPR27 (G protein-coupled receptor 27)
- PSMB5 (proteasome 20S subunit beta 5)
- APOBEC3H (apolipoprotein B mRNA editing enzyme catalytic subunit 3H)
- ATP1A1 (ATPase Na+/K+ transporting subunit alpha 1)
- RPL5 (ribosomal protein L5)
- TP53 (tumor protein p53)
- FBN2 (fibrillin 2)
- SCN5A (sodium voltage-gated channel alpha subunit 5)
- DDX46 (DEAD-box helicase 46)
- OR2T8 (olfactory receptor family 2 subfamily T member 8)
- GATAD2A (GATA zinc finger domain containing 2A)
- ECEL1 (endothelin converting enzyme like 1)
- ANXA8 (annexin A8)
- FUT2BP (fucosyltransferase 2B, pseudogene)
- NAA15 (N-alpha-acetyltransferase 15, NatA auxiliary subunit)
- ZFYVE9 (zinc finger FYVE-type containing 9)
- KRT19 (keratin 19)
- PCSK9 (proprotein convertase subtilisin/kexin type 9)
- PCBP1 (poly(rC) binding protein 1)
- LRP11 (LDL receptor related protein 11)
- ANXA8L1 (annexin A8 like 1)
- FAM120A (family with sequence similarity 120 member A)
- ZNF41 (zinc finger protein 41)
- FETUB (fetuin B)
- RABL3 (RAB, member of RAS oncogene family like 3)
- ABO (ABO, alpha 1-3-N-acetylgalactosaminyltransferase and alpha 1-3-galactosyltransferase)
- OTX2 (orthodenticle homeobox 2)
- NT5C3A (5'-nucleotidase, cytosolic IIIA)
- PSMB6 (proteasome 20S subunit beta 6)
- ARHGEF25 (Rho guanine nucleotide exchange factor 25)
- PSMB3 (proteasome 20S subunit beta 3)
- CSF1 (colony stimulating factor 1)
- CASP7 (caspase 7)
- EIF3E (eukaryotic translation initiation factor 3 subunit E)

Fitness decreased (230):
AASDHPPT, ACOT12, ADAMTSL4, ADGRE5, ADGRG6, AFF1, AIRE, ANXA1, ANXA4, AP3B1, APBB1, APBB3, ATP10A, ATXN7, AZIN1, BCL2L1, BCL7C, BCR, BIRC8, C6orf118, CAMKV, CASP8, CBLL2, CCND3, CCR8,
CD58, CD72, CEACAM6, CELF2, CETP, CHI3L1, CHRFAM7A, CHRNA4, CHRNB2, CLTA, CLXN, CNOT7, COX4I1, CPA6, CPNE3, CRNN, CST11, CTPS2, DCP1A, DDX19B, DDX52, DEPP1, DGCR2, DNAJC6, DNM1P46,
DRD2, DRG2, DRP2, DSG1, DYNLL1, EBF1, EDN1, ENPP5, EPHB1, FAHD1, FCRLA, FGD4, FKBP9, FKBP9P1, FOXD3, GABRB3, GAK, GPR174, GSDME, HAAO, HCFC2, HDAC8, HLA-DPA1, HNF4G, HNRNPH2,
HNRNPH3, HNRNPLL, HNRNPR, HRG, HSDL2, IGFBP6, IKZF2, IL21, IMPACT, INPP5F, INSM2, IRF2BPL, IRF4, ISL1, ITGA6, ITGA9, KCNK10, KCTD3, KIR3DX1, KPNA3, KRT1, KRT28, KRT4, KRT6A, LGI1,
LPAR3, LTBP4, LYRM7, MAD1L1, MAN2A1, MAPK1, MAPRE2, MBNL1, MDK, MDM4, MEST, METTL14, MFNG, MICU1, MLKL, MOCS2, MS4A8, MXD4, MYO18A, MYO1A, NAAA, NAV3, NCLN, NFATC3, NHLH2,
OIT3, OPN1LW, OR1N2, OR2G3, OR2H1, PADI3, PARP8, PCDH15, PCDHGA5, PCSK4, PDCL, PDIK1L, PDK2, PHF6, PHLPP1, PITPNM1, PKMYT1, PLPP1, PLPP4, PLSCR3, PLSCR4, PLXNA4, POLR3G, POP5, PPP1R3F,
PRDX6, PSAP, PSKH2, PSMC5, PSME1, PTGFR, PTGR1, RAB15, RAB3A, RAB6B, RASGRP2, RGS1, RHO, RNASE4, RPAP1, RPL36A-HNRNPH2, RRAGC, RWDD2A, RYR2, SACS, SATL1, SEC22C, SEC23B, SEM1, SFXN1,
SGPL1, SLC37A1, SLC39A1, SLC51B, SLC5A3, SLC6A16, SMAD2, SMARCA4, SORCS2, SOS1, SPATS2L, SPINK1, SPR, SRRT, ST8SIA2, STARD8, STK17A, STK17B, STRN4, STX19, STX4, STX6, SULT1C4, SYT10, TACC3,
TARDBP, TATDN2, TCEA3, TCERG1L, TDRD9, TFAP4, TMED7, TMEM256-PLSCR3, TPO, TRAIP, TRIM17, TRIM27, TRIM60, TSPOAP1, TTLL1, TXNDC17, UBE2J1, UBE3A, UHMK1, VHLL, WDR83, WDR90, WFDC10B, WNT9B, ZBTB18,
ZNF234, ZNF433, ZNF513, ZSCAN31, ZWILCH
